Organism: Mus musculus
Source: Gene Ontology annotations
Aspect: biological process
Evidence codes: IEA electronic annotation; IGI genetic interaction; IMP mutant phenotype; ISO sequence orthology

Genes annotated directly (4):
- Prnp (prion protein): involved in, IGI with App (has output App; occurs in membrane raft) PMID:17573534
- Rock1 (Rho-associated coiled-coil containing protein kinase 1): involved in, IEA; ISO
- Sorl1 (sortilin-related receptor, LDLR class A repeats-containing): involved in, IMP PMID:18362153; IEA; ISO
- Flot2 (flotillin 2): involved in, IEA; ISO

Further genes annotated to more specific terms (21):
Spon1, Chrna7, Apoe, Gga3, Pin1, Pin1rt1, Gdpd5, Rtn1, Rtn2, Abca7, Hap1, Bin1, Ntrk2, Clu, App, Rps23rg1, Rtn4, Igf1, Adam10, Olfm1, Rtn3

GO term: negative regulation of amyloid precursor protein catabolic process
Any process that stops, prevents or reduces the frequency, rate or extent of amyloid precursor protein catabolic process.
Identifier: GO:1902992
Synonyms: down regulation of amyloid precursor protein breakdown; down regulation of amyloid precursor protein catabolic process; down regulation of amyloid precursor protein catabolism; down regulation of amyloid precursor protein degradation; down regulation of APP catabolic process; down regulation of APP catabolism
Parent terms: is a negative regulation of protein metabolic process; is a regulation of amyloid precursor protein catabolic process
Regulates: negatively regulates amyloid precursor protein catabolic process
Child terms with annotated genes: negative regulation of amyloid-beta formation (24)
